Structure: R4R_hyp
Species: Caenorhabditis elegans
Database: Alliance of Genome Resources curated wild-type expression
Description: male tail seam cell, R4 right.
Identifier: WBbt:0008050
Parent terms: is a R4_hyp

Genes expressed here (1):
- lin-29 (C2H2-type domain-containing protein;Zinc finger transcription factor lin-29): (Nematoda Life Stage, immunohistochemistry) PMID:9986728
